regulation of nuclear-transcribed mRNA catabolic process, deadenylation-dependent decay (GO:1900151)
Mus musculus, miEAA, GO Annotations indirect mature

microRNAs (7):
mmu-miR-146a-5p, mmu-miR-743b-3p, mmu-miR-471-3p, mmu-miR-3108-5p, mmu-miR-21a-5p, mmu-miR-488-3p, mmu-miR-743a-3p
